Rhabdomyolysis
Homo sapiens, Human Phenotype Ontology gene annotations

Breakdown of muscle fibers that leads to the release of muscle fiber contents (myoglobin) into the bloodstream.

Identifier: HP:0003201
Synonyms: Breakdown of skeletal muscle
Parent terms: is a Abnormal skeletal muscle morphology
Child terms with annotated genes: Viral infection-induced rhabdomyolysis (12); Acute rhabdomyolysis (7); Exercise-induced rhabdomyolysis (8)

Genes with this phenotype in their diseases (34):
- AMACR (alpha-methylacyl-CoA racemase): Congenital bile acid synthesis defect type 4 (ORPHA:79095, occasional)
- AMPD1 (adenosine monophosphate deaminase 1): myopathy due to myoadenylate deaminase deficiency (OMIM:615511, 1/10)
- ANO5 (anoctamin 5): Distal anoctaminopathy (ORPHA:399096, very rare)
- ATP5F1D (ATP synthase F1 subunit delta): mitochondrial complex V (ATP synthase) deficiency, nuclear type 5 (OMIM:618120, 1/2)
- BCS1L (BCS1 ubiquinol-cytochrome c reductase complex chaperone): mitochondrial complex III deficiency nuclear type 1 (OMIM:124000)
- CACNA1S (calcium voltage-gated channel subunit alpha1 S): Thyrotoxic periodic paralysis (ORPHA:79102, frequent); Thyrotoxic Periodic Paralysis (OMIM:188580)
- CLCNKB (chloride voltage-gated channel Kb): Gitelman syndrome (ORPHA:358, very rare)
- CPT2 (carnitine palmitoyltransferase 2): Carnitine palmitoyl transferase II deficiency, myopathic form (ORPHA:228302, occasional); Carnitine palmitoyl transferase II deficiency, severe infantile form (ORPHA:228305, occasional); Late-Onset Carnitine Palmitoyltransferase II Deficiency (OMIM:255110, 5/28)
- DGUOK (deoxyguanosine kinase): autosomal recessive progressive external ophthalmoplegia with mitochondrial DNA deletions 4 (OMIM:617070, 1/6)
- DTNA (dystrobrevin alpha): myopathy with myalgia, increased serum creatine kinase, and with or without episodic rhabdomyolysis 2 (OMIM:620971, 1/8)
- FDX2 (ferredoxin 2): mitochondrial myopathy, episodic, with optic atrophy and reversible leukoencephalopathy (OMIM:251900, very rare)
- GABRA3 (gamma-aminobutyric acid type A receptor subunit alpha3): Thyrotoxic periodic paralysis (ORPHA:79102, frequent)
- HADHA (hydroxyacyl-CoA dehydrogenase trifunctional multienzyme complex subunit alpha): Mitochondrial trifunctional protein deficiency (ORPHA:746, very frequent); mitochondrial trifunctional protein deficiency 1 (OMIM:609015)
- HADHB (hydroxyacyl-CoA dehydrogenase trifunctional multienzyme complex subunit beta): Mitochondrial trifunctional protein deficiency (ORPHA:746, very frequent)
- ISCU (iron-sulfur cluster assembly enzyme): hereditary myopathy with lactic acidosis due to ISCU deficiency (OMIM:255125, occasional)
- KCNJ18 (potassium inwardly rectifying channel subfamily J member 18): Thyrotoxic periodic paralysis (ORPHA:79102, frequent)
- LDHA (lactate dehydrogenase A): glycogen storage disease due to lactate dehydrogenase M-subunit deficiency (OMIM:612933)
- MLIP (muscular LMNA interacting protein): myopathy with myalgia, increased serum creatine kinase, and with or without episodic rhabdomyolysis 1 (OMIM:620138, 5/8)
- OBSCN (obscurin, cytoskeletal calmodulin and titin-interacting RhoGEF): rhabdomyolysis, susceptibility to, 1 (OMIM:620235, 6/6)
- PGAM2 (phosphoglycerate mutase 2): glycogen storage disease due to phosphoglycerate mutase deficiency (OMIM:261670)
- PGK1 (phosphoglycerate kinase 1): glycogen storage disease due to phosphoglycerate kinase 1 deficiency (OMIM:300653); Glycogen storage disease due to phosphoglycerate kinase 1 deficiency (ORPHA:713, frequent)
- PGM1 (phosphoglucomutase 1): PGM1-congenital disorder of glycosylation (OMIM:614921, 7/30)
- PHKB (phosphorylase kinase regulatory subunit beta): Glycogen storage disease due to liver and muscle phosphorylase kinase deficiency (ORPHA:79240, very rare)
- POLG (DNA polymerase gamma, catalytic subunit): progressive external ophthalmoplegia with mitochondrial DNA deletions, autosomal dominant 1 (OMIM:157640)
- PYGM (glycogen phosphorylase, muscle associated): glycogen storage disease V (OMIM:232600, 3/6); Glycogen storage disease due to muscle glycogen phosphorylase deficiency (ORPHA:368, frequent)
- RYR1 (ryanodine receptor 1): Exercise-induced malignant hyperthermia (ORPHA:466650, very rare); malignant hyperthermia, susceptibility to, 1 (OMIM:145600); Congenital myopathy with myasthenic-like onset (ORPHA:424107)
- SLC12A3 (solute carrier family 12 member 3): Gitelman syndrome (OMIM:263800, very rare); Gitelman syndrome (ORPHA:358, very rare)
- SLC25A20 (solute carrier family 25 member 20): carnitine-acylcarnitine translocase deficiency (OMIM:212138); Carnitine-acylcarnitine translocase deficiency (ORPHA:159, very frequent)
- SUCLG1 (succinate-CoA ligase GDP/ADP-forming subunit alpha): Fatal infantile lactic acidosis with methylmalonic aciduria (ORPHA:17, occasional)
- TANGO2 (transport and golgi organization 2 homolog): recurrent metabolic encephalomyopathic crises-rhabdomyolysis-cardiac arrhythmia-intellectual disability syndrome (OMIM:616878, 13/15)
- TNNT1 (troponin T1, slow skeletal type): nemaline myopathy 5B, autosomal recessive, childhood-onset (OMIM:620386, 4/4)
- TRAPPC2L (trafficking protein particle complex subunit 2L): encephalopathy, progressive, early-onset, with episodic rhabdomyolysis (OMIM:618331, 2/2)
- TSFM (Ts translation elongation factor, mitochondrial): fatal mitochondrial disease due to combined oxidative phosphorylation defect type 3 (OMIM:610505, 1/2)
- XK (X-linked Kx blood group antigen, Kell and VPS13A binding protein): XK-related neurodegenerative disease (OMIM:300842, occasional)

Genes in whose patients this phenotype was looked for and not seen (1):
- SLC25A42 (solute carrier family 25 member 42): metabolic crises, recurrent, with variable encephalomyopathic features and neurologic regression (OMIM:618416, 0/1)

Further genes annotated to more specific terms (13):
- ACADVL (acyl-CoA dehydrogenase very long chain)
- ALDOA (aldolase, fructose-bisphosphate A)
- ATP2A2 (ATPase sarcoplasmic/endoplasmic reticulum Ca2+ transporting 2)
- CTDP1 (CTD phosphatase 1)
- ENO3 (enolase 3)
- LPIN1 (lipin 1)
- MT-CO1 (mitochondrially encoded cytochrome c oxidase I)
- MT-CO3 (mitochondrially encoded cytochrome c oxidase III)
- SEPSECS (Sep (O-phosphoserine) tRNA:Sec (selenocysteine) tRNA synthase)
- TSEN15 (tRNA splicing endonuclease subunit 15)
- TSEN2 (tRNA splicing endonuclease subunit 2)
- TSEN34 (tRNA splicing endonuclease subunit 34)
- TSEN54 (tRNA splicing endonuclease subunit 54)
